N-acetylmannosamine metabolic process (GO:0006051)
Homo sapiens, miEAA, GO Annotations indirect mature

microRNAs (61):
- hsa-miR-106a-5p
- hsa-miR-106b-5p
- hsa-miR-1206
- hsa-miR-122-5p
- hsa-miR-1261
- hsa-miR-1304-3p
- hsa-miR-1343-5p
- hsa-miR-142-5p
- hsa-miR-143-5p
- hsa-miR-17-5p
- hsa-miR-1976
- hsa-miR-20a-5p
- hsa-miR-20b-5p
- hsa-miR-2110
- hsa-miR-2276-3p
- hsa-miR-2355-5p
- hsa-miR-26b-5p
- hsa-miR-3135b
- hsa-miR-3150a-3p
- hsa-miR-3175
- hsa-miR-3609
- hsa-miR-3652
- hsa-miR-3681-5p
- hsa-miR-376b-5p
- hsa-miR-376c-5p
- hsa-miR-4279
- hsa-miR-4284
- hsa-miR-4430
- hsa-miR-4466
- hsa-miR-450a-2-3p
- hsa-miR-4638-5p
- hsa-miR-4659a-3p
- hsa-miR-4659b-3p
- hsa-miR-4722-3p
- hsa-miR-4729
- hsa-miR-4796-3p
- hsa-miR-504-3p
- hsa-miR-519a-3p
- hsa-miR-519b-3p
- hsa-miR-519c-3p
- hsa-miR-519d-3p
- hsa-miR-526b-3p
- hsa-miR-548ah-5p
- hsa-miR-5590-3p
- hsa-miR-5698
- hsa-miR-6499-3p
- hsa-miR-6727-3p
- hsa-miR-6741-3p
- hsa-miR-6747-3p
- hsa-miR-675-5p
- hsa-miR-6763-5p
- hsa-miR-6778-3p
- hsa-miR-6790-3p
- hsa-miR-6810-5p
- hsa-miR-6825-5p
- hsa-miR-6849-5p
- hsa-miR-6857-5p
- hsa-miR-6875-3p
- hsa-miR-6890-3p
- hsa-miR-93-5p
- hsa-miR-939-5p
